Gene list: cytoskeletal part (part 1 of 2)
Species: Homo sapiens
Database: Harmonizome dataset COMPARTMENTS Text-mining Protein Localization Evidence Scores
Description: Any constituent part of the cytoskeleton, a cellular scaffolding or skeleton that maintains cell shape, enables some cell motion (using structures such as flagella and cilia), and plays important roles in both intra-cellular transport (e.g. the movement of vesicles and organelles) and cellular division. Includes constituent parts of intermediate filaments, microfilaments, microtubules, and the microtrabecular lattice. (Gene Ontology, GO_0044430)
Set type: cellular component
Association: protein-cellular component associations from automated text-mining of biomedical literature
Measurement: association by text-mining

Genes (4181):
TPM1, GFAP, ENO2, CD34, CDH1, MAP2, NES, MAPT, TUBA1A, FN1, SYP, DES, DNAH8, MYLK, CALM2, CALM3, CALM1, VCL, CALD1, TNNT2, MYH6, GSN, CD68, MAP4, DNM2,
CDC42, NEFH, KRT7, DCTN1, KRT8, MBP, AKT1, TP53, MYOG, RAC1, RAC3, AURKB, F8, NEFM, MB, TTN, SRC, MYO5A, ANK1, MYOD1, CDH2, TNNI3, EPB41, NGF, PFN1,
KRT5, KRT14, PLK1, FMN1, ACTG1, PFN4, PFN2, B3GAT1, PXN, TJP1, HBA1, HBA2, KRT18, CALB2, RBFOX3, MAP1B, CASR, KRT20, NCAM1, KIF11, SEPTIN5, TH, DMD, EZR, CD44,
ACTB, FGF2, CDK1, SPTB, DNAH9, MYL12A, CNTLN, MSN, CTTN, VIM, TGFB1, BUB1B, DCX, NUMA1, ALB, PCNA, CALCA, FSCN1, THY1, CHGA, MLANA, DYNC1H1, PCNT, RDX, FLG,
DSP, DNAH5, ALPP, ALPG, GLUL, ALPL, BDNF, MYH9, CLIP1, CASP3, VASP, INS, MYO6, DNAH14, DNAH12, S100B, GJA1, CDK5, INCENP, PPP1R12A, KRT19, KRT86, KRT1, CRYAB, PTPRC,
MYH7, CALB1, PTPA, NEFL, PVALB, EGFR, KRT81, DYNLL1, NEB, AIF1, KITLG, WAS, PAFAH1B1, MYBPC3, MYH11, LYZ, MGAM, CCNB1, IVL, BAG2, BUB1, SLC25A16, BIRC5, MYF5, HRAS,
EDA, MMP2, AFP, JUN, CSN1S1, ESR1, MYO1A, TNF, INA, CENPE, GRIN2B, PROM1, DCTN2, KRT10, WT1, CDH5, PGR, FLNA, S100A4, TAC1, ERBB2, FSCN2, MYBPC1, FSCN3, MYL2,
CDC20, PLS1, ZEB1, MMP9, OCLN, GAP43, TAGLN, VWF, NGFR, CHAT, TPX2, HDAC6, ICAM1, ACTA1, STMN1, TNC, KRT16, COA8, KRT17, HSPA4, PDGFRA, PLK4, PLEK, BAG1, PAK1,
CAST, MYO1C, ANLN, VEGFA, ACHE, ITGAM, CD99, IGF1, GRIA1, MYH2, MYO1E, GDNF, AQP4, FUT4, SYN1, KIT, ACTN4, IL1B, FOS, NTF3, PTH, NEK2, MYLK3, KIF23, GAN,
MYBPC2, SST, TG, YWHAQ, ROCK1, AURKA, JUP, ZYX, GRIN2A, SOX2, TF, SPAST, KRT6A, LIMK1, IQGAP1, MYO7A, EWSR1, NEXN, RAC2, DBN1, SRF, NPPA, GAPDH, CKAP5, MARCKS,
CDKN2A, MIB1, CDK2, OLIG2, KRT9, SEPTIN7, TMOD4, SMTN, DYNLT1, SYNM, MYH1, CCND1, SPTAN1, FGF1, CDCA8, SOD2, NKX2-1, S100A9, STAT3, HSP90AA1, BUB3, GATA4, RHO, SLC1A2, MYO1B,
LMNA, IL6, KRT4, KIF4A, ACP3, PKN1, SFTPB, PTGER4, PAX7, POMC, KIF1A, SEBOX, CNTF, SHANK3, SPTA1, KRT13, KRT2, TUBB, FYN, BRCA1, SMAD2, KIF2C, UTRN, CD4, MYO10,
PLK2, KIF5B, STMN2, MYL3, NDC80, KLK3, ASPM, DNTT, ESPL1, MTOR, SAR1A, MAG, GSK3B, CDC14A, ILK, MAPRE1, NPHS1, TACC3, H3-7, NANOG, H3-3B, H3-3A, CAPN2, RAB1B, RAP2B,
CAMK2G, SLC1A3, TTL, GALC, ARF3, APC, MYOM2, HOMER1, DLG1, GSTA1, RLBP1, MCF2, NDEL1, GSTA3, ZW10, SHH, ROCK1P1, GSTA4, GSTA2, TPM2, DIAPH3, SPP1, PAX6, NOTCH1, ACTC1,
ALK, ZEB2, CFL1, CNP, PTEN, AR, PARD6A, TMSB4X, MYF6, KRT6B, MARK2, NIN, SEPTIN9, ARHGAP1, SLC4A1, MYOT, LORICRIN, NPY, DLG3, PAX2, VCAM1, MYH10, ARHGAP35, NDUFB11, CTNNB1,
FLNC, MYL1, KRAS, RHOB, SYNPO, NOS3, TMOD1, ACTN2, ANXA2, PYGL, PSD, MAPK8, ROM1, PYGB, NRAS, TWIST1, CXCL12, PYGM, MAP6, PARP1, NPS, PDGFB, DNASE1, RASSF1, CARS1,
KRTAP11-1, CLDN7, CDK4, MAPK14, TNS1, MYL6, CHFR, GLB1, TPPP, KIF2A, BAX, KRT15, CCL2, CCN2, CD79A, TPM3, APP, CETN2, CAV1, CPAP, MKI67, PPP1R14A, FTH1, ACTR2, MET,
ACTA2, ROCK2, MACF1, PKM, CA2, PAX3, CD24, ACTN1, CLDN1, CDKN1A, CENPF, TSPO, BICD1, S100A6, FTL, PALLD, PTPN11, NF1, TCHH, CDC25C, PTTG1, CLASP2, DLG4, RACGAP1, SERPINE2,
GAD2, CA4, CDK5RAP2, PTGS2, NEDD1, PDPN, PFKM, DPYSL2, KIF3A, SSH1, MOG, GUK1, MLC1, KIF15, BMP4, MSTN, AURKC, ECT2, ANK3, ACTG2, HTT, CRK, FBXO32, DSTN, SEPTIN6,
CFL2, SMAD3, PROS1, BMP2, VAV1, DLGAP5, MDM2, ITGB1, SRRM1, ASCL1, ARHGDIA, WASL, HSPB1, GPHN, TRPV1, CEP152, PKLR, MYOCD, MAPK3, CNN1, SHANK2, ITGB4, BAIAP2, GRP, CEP135,
SPARC, ESPN, IGHV1-2, ISL1, APOE, FGF7, NRCAM, ZHX2, MUC1, ENO1, TFRC, IL1A, MYH3, KIFC1, BGLAP, POTEF, NUF2, DCLK1, PROS2P, MAP1S, TFE3, CD86, ANXA5, TAP1, SHANK1,
VIP, MCAM, ACT, ELAVL3, SFTPC, ABCG2, CLEC2A, FABP7, GAST, KLHL2, ACE, PPP1R9B, KIF20A, KRT3, NUMB, DAAM1, DST, FMN2, GYPE, ANXA1, MCPH1, DAG1, NPHS2, WDR1, EDN1,
GCG, MC1R, CHEK1, SYNE1, CTNND1, DYNC2H1, KCNJ10, POTEI, KNG1, NPM1, MAP1A, BLOC1S2, MYO9B, KDR, SNAI1, SCIN, UNC45B, NHERF1, SGO1, TUB, DISC1, NPSR1, AFDN, DECR1, PRKN,
SOX10, CEP192, FLT1, CEP290, NUDC, FLNB, SNORA29, GRB2, CS, ITGA2B, PTPN12, PLAU, ITGB3, STARD13, DMTN, PTHLH, TIMP1, SOX9, PPP2CA, SLC2A1, LIMK2, CLASP1, MAP7, MYO15A, LMNB1,
ANK2, DNAI1, ARF6, KRT31, PIP, SAG, STIL, CENPC, SEPTIN4, STAU1, GJB6, KIF17, PRNP, KNL1, TGFB2, TIAM1, ARHGAP18, SEMA3A, PRC1, CTSD, RAB8A, PTPRD, PDGFRB, PPY, ATP11A,
NME2, ARPC3, BCL2L11, BCAR1, HIF1A, GRM5, MYH4, FOXO4, ADNP, NEUROD1, CXCL8, HSPD1, FGFR1, NF2, HSPA8, CREB1, TUBG1, VPS72, AMACR, PPP1CA, PHF1, SEPTIN11, CNTROB, EPS8, TPI1,
MYOC, S100P, SPTBN1, HAVCR1, HGFAC, ARHGEF2, PPP1CB, CSRP3, GRM1, SDC4, CD163, MYH8, FHOD1, BCL2, LGALS1, GLI1, NEK6, PTPN3, SDF4, CAT, FABP3, KTN1, HMMR, LATS1, ADCY2,
MMP1, THBD, MMP14, SIRT2, HOXC13, MARCHF7, CDX2, LDB3, PTK2, OFD1, NR3C1, DLGAP1, NPPB, KIF18A, ANKK1, MYO5B, TGM1, SCGB1A1, SNAI2, KIF5A, KIF3B, BCHE, ODC1, SYK, MBTPS1,
ANO1, MEF2C, PCM1, SEPTIN2, CCK, BCL2L1, RPS6KB1, JAK2, PLG, GC, EEF1A1, MBTPS2, ARHGEF1, PPP4C, INHA, REN, PLK3, MYO1D, ZWILCH, RCVRN, PTCH1, TUBA1C, DAPK3, BMP7, PKP1,
MYO3A, MYL9, DBH, EEF1A1P6, CDC25B, ABCB1, RAB27A, ODF2, BFSP2, LGALS3, ALYREF, RICTOR, KRT12, MARK4, SEPTIN8, PPL, TUBB2B, AQP1, BBS4, NTF4, TNNT1, ITGB2, EMD, RAN, FUS,
VCAN, AVP, CARMIL1, CALR, SVIL, PPP1CC, PAX8, HCK, NEBL, EPCAM, MUC5B, ATM, DIAPH1, RET, TIMP2, FMNL1, PLCG1, KIFC3, LCK, INSR, ACAN, STK11, CLDN5, CEP55, TBX1,
PGM1, TTR, PLS3, WASHC1, THBS1, PGK1, PTMS, RELN, ITGA2, DYRK1A, CSF2, MRAP, DSG1, TJP2, NEK9, TUBB2A, CASP8, STMN4, CEP164, ADD2, WASH7P, AMPH, RB1, HLA-C, NME3,
ITGB8, WASH6P, MYEF2, DIAPH2, PSEN1, MYBPH, NUSAP1, C5AR1, ITGA5, MPEG1, SPAG5, S100A1, BICD2, KIF5C, MLPH, GAD1, MUC6, LTF, OGT, GAS2, PAK4, TACC1, ITGB6, EVL, NME4,
MAPK1, EGR1, JAG1, EPB41L1, TYR, LRPAP1, MYRF, NINL, IGF2, MIS12, SS18, F2R, CBL, CORO1A, MYO18A, MARK1, MYOM1, ATF3, ITGB7, WDR62, MAPKAPK2, DSG3, CETN1, PPP2CB, IFT88,
SPC24, CENPA, EPB41L2, RTN4, TRIP10, NRG1, NEK7, MYO1F, RND3, RTKN, SELL, CETN3, POU4F1, ESAM, CD9, MPZ, SMARCB1, L1CAM, PMP22, MYO5C, PPP3CA, KLF4, LCN2, TYRO3, MMP3,
PLA2G1B, CD5, TGFBR2, RAB11A, CTSB, TUBGCP4, NOG, UBC, FGFR2, GOT2, MAPRE3, EVPL, HDAC9, PPARG, EPHA4, TUBD1, STK38, MAD2L1, PPP6C, LATS2, CD2AP, SPAG6, CRP, ARPC2, WNT5A,
KIFAP3, GRIP1, CA9, MPG, GOLPH3, PHB1, ATP2A2, DCN, CKAP2, TGFB3, CDH11, PPP3CC, CTSK, SLC3A2, CEP63, MFGE8, KRT85, KIF1B, CENPS, NDE1, PLEC, MUC2, CSK, MEF2A, SPTBN2,
SFTPA1, ADD1, SELE, SKA1, PPP5C, HSD3B1, PPP3CB, NECTIN1, SMAD4, CAMK2A, UBB, RPS27A, TNKS, PTN, ARHGEF7, LRRC7, LYN, TPM4, SHROOM3, TBCE, SEPTIN1, HMOX1, PRPH2, RUNX2, ID1,
TMSB10, GRIA2, RNASEH2A, MNX1, TUBA4A, RPGR, CCNB2, PI3, PRDX2, SDC2, FOXJ1, BRCA2, CCL3, AKAP9, UBE2H, EPHB3, MTM1, HGF, XPO1, TUBGCP2, TACC2, PPEF1, ARL2, VDR, KATNA1,
LIMA1, HLA-B, DYNC1LI1, AQP2, EEA1, TWIST2, PRDX1, SDC1, LEP, SH3PXD2A, PTPRN2, PRL, TBCB, SLC17A7, VILL, MYH13, MYL12B, DNAJB6, TMOD3, AK1, DSG2, CHRNA4, KRT35, MAST4, GRIA4,
BMI1, PLN, LAMP1, SEPTIN3, MYCN, TPH1, ELANE, PDYN, GABARAP, HNF4A, MAEA, EGR3, GAL, HOMER2, PDIA3, SWAP70, HIP1R, CAPZB, RASA1, FASLG, DLC1, MYO18B, MAP2K1, CSH2, FKBP4,
SYNPO2, SERPINA4, TBCD, CCP110, CEP57, BBS2, CAV3, PIK3C2A, IL2, ITGAL, MAPK9, NTS, ACTR3, PLP1, BAG3, TXN, TRPC1, CSNK2A1, NSF, CENPH, TUBA1B, TGM2, IDH2, CKM, ABCA3,
GYPC, SYNE3, MAPRE2, DPP4, CDH23, CSH1, CDC27, LMNB2, H2AX, TBCA, FZR1, CDKN1B, SPC25, SERPINE1, EIF2AK3, HAND2, S100A8, TLK1, MITF, ATR, TP63, TRIP11, SEPTIN12, CTSS, PLAT,
CXCR4, OBSCN, AHSG, PEBP1, DNAI2, KRT32, BCR, DYNLL2, DSC3, SERPINH1, RHOQ, RANBP1, TSC2, CSF1, NCAN, MYL11, B2M, SPTBN4, RAPH1, IDH1, EDNRA, MKS1, TLR4, INF2, FLI1,
ARPC5, TOP1, SFI1, DYNC1I2, GNAQ, CRX, PTK2B, IGF1R, HOOK1, IQGAP2, EEF2, CD63, CNR1, FGF10, PKD2, ZWINT, DNAH11, KRT72, ARHGEF18, KRT33A, ARL3, NEK1, HAP1, CA3, PKP2,
RBP3, VSX2, BRWD1, LMAN1, CFTR, PPP1R7, CCR2, PKD1, AKR1B1, SKP1, UBE2K, SELP, RHOD, CST3, MAGI2, MSLN, CXCR2, KIF14, S100A10, SFN, KRT83, WEE1, KIF22, CLDN4, AHNAK,
CAPN1, DOCK1, TAOK1, SNCG, CRYGS, TUBE1, SERPINA1, SH3PXD2B, MPO, CORO1C, PLIN2, KRT34, USH1C, FEZ1, AQP5, TTBK2, CASK, AJUBA, VAV2, CEP170, MAP4K5, GRIN2C, PRKD3, PRKD1, PSTPIP1,
MMP7, GIT1, NFASC, CGN, AGER, MAST2, CRIPT, CRYAA, CEP120, GLI2, SEPTIN10, TERT, KRT71, CENPT, IRS1, LSP1, TRIOBP, SGCA, STK25, CXCL10, WHAMM, GJB1, EML1, NLGN1, MYL6B,
RANBP2, NCKAP1, GPI, EPS15, CLU, CD47, KIF1C, CAMSAP3, DPYSL3, DNM1, SUCLG2, AXIN1, KRT77, GPR162, FOXN1, YWHAE, G6PD, CADM1, SKA3, DCAF6, TAT, PRDX6, GNAT3, MARCKSL1, CASP9,
CLDN11, ENO3, RAP1A, ARC, KRT75, CYLD, SUN1, ARHGDIB, P4HB, RIPK4, CCDC88A, NOCT, TLN1, PROX1, NFATC1, KERA, CEP70, GJC1, BECN1, UPK3A, MYH7B, WNT3A, GNRH1, TNNT3, PGF,
CEP250, GSTP1, SGO2, SLC17A6, MYC, NMS, IFT54, NT5E, ARF1, ID2, CHKA, CASP6, MSH6, KLC3, STIM1, PMEL, STK4, PDLIM4, IFT20, STMN3, LRRK2, HK1, SPIN1, PRP4K, COBL,
DAPK1, ELP1, NEDD9, GPX1, SCN10A, DKK1, DBNL, SPRY1, MRTFA, BSN, CDC25A, AGT, LUM, UNC45A, CSN2, STOM, SERPINB6, NME1-NME2, CSPP1, MYLK2, PICK1, RACK1, GRIA3, GPSM2, PHYH,
CSF1R, SCARB2, PDXK, PDGFD, HNRNPA2B1, COL17A1, TUBB1, DRC4, ITGA6, WIPF3, SDCCAG8, NPHP1, PSMC6, KIZ, JMY, DNM1L, PARD3, LDHB, PDCL3, LALBA, RAD21, ITPR1, AXL, CCR7, RHOU,
HSPB6, HSPA9, TCF4, SEPTIN14, SMAD7, CD36, CCT5, DSG4, PRF1, RAB6A, RND2, GPR176, AGAP2, COTL1, KIF13B, ITPR3, MAPK11, FTSJ1, DSC2, RND1, ACKR1, LAMB2, KIF3C, SQSTM1, ANXA6,
VEGFC, TUBA8, TNFRSF1A, WNT11, NPHP4, TBX5, ERBB4, DVL1, SSX1, SCARB1, DYNC2LI1, PADI2, NUCLEOLIN, CR1, SLC18A3, BGN, ACTR1A, CAMSAP1, MAD2L1P1, PPP1R1B, TAGLN2, HAUS6, DYSF, ANXA3, CEP97,
DLGAP2, PNMT, PDLIM3, SLC6A4, GRK1, MMD, F2, KATNB1, ADM, TRIM63, ABCC3, KIFC2, GRIK4, WIPF2, CIB1, NIM1K, CABP1, CPEB1, TXNL1, P2RX3, ICAM3, COX5A, CLDN3, LEF1, VHL,
LPO, GPX5, TAGLN3, ADCYAP1, TNFSF11, MYH14, NFKBIA, CD38, AFM, NKX2-5, IBSP, APOD, BCAN, CLMP, DYNC1LI2, GPX4, BCAS2, MECOM, RALA, LRP2, MTUS1, APOLD1, SELPLG, GJA5, RAP1GAP,
TMOD2, KRT74, KIF2B, VCP, S100A2, SLK, NEK8, PTPRO, FOXM1, GNA11, TPT1, IFT52, LBR, CCIN, SNAP23, LASP1, SIRPA, CENPB, EFNA2, SI, EPHA2, RANGAP1, BHLHE23, PDE5A, PPIA,
GADD45A, FXYD5, KLF10, CCR1, GTSE1, TWF2, PRKAR1A, CTNND2, BBOX1, CORO1B, STX1A, HNRNPC, HSPA1A, PPM1M, CAPN3, ARHGAP24, GRIN2D, COL1A1, BAIAP2L1, NFAT5, SMO, ASPSCR1, FLOT2, ADD3, MMP13,
ACKR5, GNA15, CNTN2, CCL21, LOX, GDA, IL10, TIMP3, ITGA4, CAPNS1, TRPM7, S100A11, CELSR3, TGOLN2, C3, CAMP, CBS, PACRG, SDSL, CLTC, POU4F2, NDRG2, AKAP1, ICAM2, MYO3B,
PIN1, ITPKA, HNRNPDL, WNT1, IFNA1, FOSL1, TTLL7, ARL13B, DVL2, ALMS1, CORT, KLC2, SGCD, WASF3, PLEKHG6, SIX1, TGFBR1, CCL19, ANXA4, ANGPT1, CSNK1D, FBXW7, DYNC1I1, RPGRIP1L, VPS4A,
ARHGEF28, LDHA, PRKAR2B, DCD, CNOT2, RNF19A, NOTCH2, ABL2, ITGAV, MIF, KIF7, CTNS, AKAP13, CEACAM6, CA1, PCDH11Y, F3, FLOT1, KPTN, TBCC, HBEGF, CAPG, TUBB6, GJD2, LAP3,
KIF27, AATF, NCKIPSD, KALRN, NKX2-2, F11R, PLA2G7, IFNG, ARHGEF12, CABIN1, KIF9, TRPC4, CTSL, MYO19, CDC16, ALDOA, CIB3, MX1, BNIP2, PCDH11X, RSPH4A, DOCK5, CCR5, INVS, GDF15,
PRTN3, CNN2, YIPF1, PPP1R18, UBE2S, TSN, SPDL1, AHR, CDK6, LAMA2, TTK, RAB10, MICAL1, KIF21A, NOTCH2NLA, LDLR, CD59, MECP2, GATA6, NEUROG1, TRH, FIGN, CD55, EDNRB, SSX2IP,
MICALL2, ID3, TUBGCP3, CD33, FMNL2, SSNA1, MARK3, PF4, GRIK1, ANXA7, BMF, FGFR4, SKA2, ZFPM1, SYBU, KCNA4, FMR1, NTN1, NOS1, SOX1, FBLL1, KRT39, FGF8, AMOT, NOS2,
NEUROG2, BSG, DMPK, CASQ2, NOTCH3, ANPEP, TRIM32, SRMS, GPRC6A, MSX2, PENK, RHOT1, MPRIP, ALDOC, COL1A2, RAB40AL, TJP3, RNASE1, PDE4DIP, PIK3CA, MIR145, PKD1P6, TRPC6, NR3C2, AK2,
HES5, POU5F1, CNTN1, CXCL9, DNAJB1, FHL1, PRCC, KRTAP8-1, CEP131, FKBP1A, CAMK2B, ZNF365, ZNF135, IGFBP5, MPL, IFT172, TXNDC9, FPR1, SCEL, IARS1, PITX2, STX2, CASQ1, TRIM54, MKKS,
CNN3, CRKL, NOTCH4, ADGRV1, EHD2, RARA, RAE1, RAB3D, JAG2, IFT46, KRT33B, AMH, TEKT2, HLA-E, GJB2, TIAM2, SUMO1, GRM2, VANGL2, RAPGEF3, HNRNPK, DAND5, SPAG9, FTCD, NELFCD,
MEF2D, SPART, PGM5, AKAP12, STK26, SPIRE2, COL18A1, TNNI1, ADRB2, HPR, JUND, PNMA2, APCS, CDC42EP5, EFHD2, ESR2, TMEM67, RGPD3, GUCY2C, PSG9, RAB13, LZTS1, SGCG, KLRK1, CARD17P,
LCP2, BARD1, SLC16A7, DAP, YWHAB, CXCL13, KCNIP4, PYCR1, EFHC1, TLE1, IGF2R, PISD, FAM161A, NCKAP1L, RPE65, PRX, DAB2, DNALI1, NFIX, TTLL1, HMGA2, NECTIN2, CD40, LCP1, NPR1,
FMNL3, FOXC2, OSCAR, CD81, EIF4EBP1, WNT8A, KLK7, SHROOM2, MOB1A, STAT1, DLL1, HP, MYH15, CKAP4, HYDIN, IDO1, RAB35, PTPRZ1, OLIG1, CUL3, SLC1A6, ELN, GMFB, CXCL1, FLII,
SCN8A, NRP1, RGCC, VIL1, MYO9A, GRN, YBX1, MAPK13, NUAK1, FOXO1, TRPV4, KIF16B, GZMM, HNF1B, GAS2L3, CKB, CCND2, CRNN, AXIN2, C2CD3, GLI3, ODF1, CXCR1, BCS1L, FNBP1,
CTRL, MT3, TUBB4B, MZT1, P2RX2, HAUS8, NME8, XIAP, HLA-A, STK3, RASSF10, MERTK, LPP, S100A3, STX4, CRH, PDE4A, KIF26B, PTPN22, AMPD1, SNPH, GUSB, ABCB11, IGFBP1, MINK1,
TUBG2, P2RY2, KIDINS220, FGF5, TRIP6, RPS6, CENPV, ETV6, NRL, FOLH1, PAK3, TACR1, TNKS2, MAP3K12, MEI1, ATXN3, RANBP10, IL4, SYN2, DCTN4, TES, CCND3, NRGN, PTPN1, UMOD,
RAB1A, CALCR, EPHB2, ANG, GSR, APOA1, ERBB3, CLIC5, BTK, FZD7, MMP10, PBX1, TTBK1, FYB1, CEACAM1, LAMP2, DNAAF11, KANK1, PIGR, RAD51, MYO1H, OXTR, GPC3, MLH1, ITGA3,
PARG, GBP1, NID1, PVR, ITPA, SNAP25, CDIPT, AREG, DSPP, CAP1, PPFIA1, MAP9, CSN3, MAPKAPK5, TP53INP1, KL, GIPC1, TRIM2, KIF18B, SPAG4, BMP6, RASSF5, PARVA, PCSK9, DYNLT3,
RASSF7, FBLN2, HOMER3, OPRM1, GOLGA3, GDF6, SORBS2, DIABLO, LGR5, EPB42, SPIRE1, MIP, TTLL6, FLT4, RBSN, ETV4, CNTN6, PCDH15, KRT25, MDK, TARDBP, MUC4, CD80, PDSS1, CTNNA1,
CYFIP2, NHERF2, KIF12, RTN4R, KCNA5, FBXO5, PAK2, MLXIPL, KCNJ11, SMUG1, ABCC2, CUL1, EFS, CX3CR1, AKT2, POC1B, FSHR, SPAG16, FYCO1, SLC1A1, KRIT1, WHRN, MAD1L1, OCM2, PPP1R16A,
SNCB, CCDC39, RYR1, HCN2, TNFRSF8, ATG5, HIP1, HMGCR, CSNK2B, SCLT1, THPO, POC1A, SEPTIN7P2, VEZT, P2RX7, SPG7, ODAD3, EML4, CX3CL1, WIPF1, NR1I2, IRX4, LCA5, SYT1, TPR,
TSC1, HTR1A, FOXP2, TERF1, ADRB1, FASN, FERMT1, NDRG1, PPP1R12B, PLCD1, TNFRSF1B, GZMB, MTUS2, MYPN, MCM8, CD19, SPRR2A, RILP, CCT8, COL7A1, S1PR1, MSMB, DOCK2, HMGB1, S1PR2,
CCNA2, PITX1, TBCCD1, FKTN, MSI1, ASPN, MIR21, ATL1, PTBP3, TGFBI, DGAT2L6, CSRP2, ARL8B, MAOB, ATMIN, MAP7D3, CDC42BPB, HADH, IQGAP3, SMTNL1, SH3GL1, BYSL, GLG1, FZD3, PLD2,
ABL1, TESK1, KRTAP6-1, KRT76, ARHGEF11, DICER1, TICAM2, XRCC3, APBB1IP, STRN, AMOTL2, TNFRSF11B, WWC1, FARP1, CEND1, STIP1, H3-5, TLN2, PATJ, CC2D2A, TNFSF10, TNNI2, NCK2, EXOC7, LIFR,
SDCBP, POC5, TBX6, PABPC1, C3AR1, DCTN3, IQSEC2, PLD1, CCL13, CDKN3, TRNAU1AP, RBM10, NDRG4, ALDH1L1, LARP6, GOLGA2, SNTA1, PGAM1, WNT6, MAST3, AIFM1, CDC14B, ASMT, RASD1, PIDD1,
CDK11A, CENPL, MRC1, CD151, MYOZ1, CENPU, CAV2, ARRB1, CDK19, CKMT2, OSBP, ARPC1A, RAPSN, MYOM3, SULT2B1, FZD9, EBAG9, PIP5K1C, HOOK2, TULP1, MAP4K2, CDH6, AGTR1, IFT81, RGS14,
YES1, H2AC20, SMC3, MGP, H2AC18, H2AC19, LPL, HSP90AB1, SOCS3, ALLC, MYO7B, PRDX5, AGTPBP1, BACE1, THRA, TPPP3, IFNB1, NUBP2, KCNA1, LGALS4, EFNB1, ABCB4, CTF1, SASS6, HAS2,
CASP2, SLC18A2, IGBP1, HCLS1, FOXP3, STRBP, SAV1, VAMP3, TIE1, WRNIP1, BEST1, KRT84, SZRD1, TRIM55, NOX1, MVP, GATA3, CNBP, KAT2B, PPFIA3, DYNC2I2, ART1, EHD1, GGT1, GPANK1,
USP9X, IL1RN, CYP1A2, KARS1, KCNN3, FGFR3, MOB2, ARRB2, PFDN4, NUAK2, GOT1, NEURL4, SNCAIP, REST, CHRDL1, LYVE1, DNM3, MDH2, CD40LG, DOCK3, AHI1, GREM2, PDLIM5, SPRY2, LMX1A
